KINGS-1
Homo sapiens, Enrichr library DepMap WG CRISPR Screens Sanger CellLines 2019

Set type: genes whose CRISPR knockout reduces the fitness of a cancer cell line
Resource: https://depmap.org/

Genes (425):
KAT5, PPP1CA, CCDC86, EIF3K, NOC4L, GABARAP, COG8, CLASRP, POTED, MYH9, FGFR1OP2, EXOSC1, MOCS3, LCE5A, KRTAP5-8, AGR2, TOR1AIP2, XAGE3, SCG5, INTS12, AGAP5, PIK3CB, VPS35, WDR7, TXNRD1,
KIF14, VCF2, WBP1, LAMTOR4, PFDN1, YWHAZ, HNRNPF, RTRAF, IL9R, LSM10, FEN1, UFC1, FMC1-LUC7L2, KRTAP19-6, GTF2IRD2, DNMT1, MESD, PAF1, MBTD1, SEC62, TM9SF3, GTF2IRD2B, URM1, MTRF1L, GTF3C3,
EXOC1, PPP4R2, PSMD8, PDCD5, SPRR2G, PRAMEF7, MAEA, NDOR1, H3C11, ZNF320, RICTOR, LIMS1, BPTF, VPS54, WDR59, TSEN34, PSG6, RTCB, VPS53, DDX1, VHL, AGAP7P, ANKRD36, LCE2B, BARD1,
SFTA2, FURIN, HNRNPA1, PSTK, TOX4, RGS13, FLCN, SSX3, ACTR3C, TAF2, CDK6, KRTAP9-6, PSMG2, SRPRB, LANCL3, GPHRA, DOHH, RPS19BP1, IMMT, KRTAP5-3, NUDT16L1, CSTF1, SKP2, FRG2C, ARHGAP5,
FAR2, COG3, PAXBP1, NXF2, COG2, DDX11, FAM86C1P, ACTR3, UBE2G2, VCL, MRPS5, TFDP1, RFC1, LIMS4, ITGB5, CRIPTO, PFN1, TTC4, SLX4, RPL10, GAPDH, PPP1R15B, NOP53, ELP5, MLST8,
EEF1G, ZNF85, RBM45, C3orf38, NELFE, NOP2, CWF19L2, RRAGA, UROD, DNAJC9, INO80B, EIF4B, XRCC3, MIX23, SYVN1, TOMM20, ZFX, CNOT9, ANLN, MYO1G, MIOS, KRTAP12-4, UPK3BL1, CTU2, KMT2A,
USP36, EXTL3, LAMTOR1, H2BC18, ARPC2, HSP90B1, NACA, ALG10B, RPAIN, BAK1, SLC25A38, GABPB1, KIFBP, SUGT1, KRTAP10-4, GOLT1B, ELK1, B3GALNT1, COX6B1, E2F1, FOXM1, WDR55, ZNF486, SNAPIN, DYNLL1,
DNAAF10, CCNB1, NFRKB, GTF3C4, VPS52, RNF103-CHMP3, KTI12, FXN, VPS13D, METAP1, ZNF141, NOP9, TELO2, FAM156A, ACIN1, XYLT2, NUMA1, YPEL5, OSBP, PIGY, MED29, TSEN2, NASP, ZC3H11D, RAB1B,
DNAJA1, RPP25L, SSX4B, ATP2C1, VBP1, CSK, CXCL2, GTF3C5, COG1, PA2G4, ODF1, DIS3, NOTCH2NLA, POLR1D, NFYB, RPN1, TPI1, BOLA3, HSCB, ARID1A, CUL2, TIMM29, MMS19, CTC1, CNGA1,
REV3L, FERMT2, SRF, ZMAT2, HSD3B1, SEC63, TLK2, TEAD1, BOD1L1, MRGBP, CDK2, RAPGEF1, GLRX, CEP290, MAGEA9, DROSHA, H3-3B, NBAS, CDC25B, NUP42, DCTN1, C19orf53, LIN54, ALG13, DRD5,
TBL1XR1, LAMTOR2, SRP14, SOX2, MELK, TUBG2, KDM8, RNF145, TACC3, GET3, FAM133B, ARFRP1, LAGE3, CNOT1, H2AC12, ASCC3, PLA2G10, NSMCE3, COG4, NOLC1, PRKRA, CNTNAP3B, CENPH, TUBB8, DHX33,
UBE2N, VPS41, DSCC1, BAZ1B, MIS18BP1, FNTB, PPT2, RAB6A, GET4, SCAF1, RNF4, SUMO2, ANTXRL, VRK1, HMGB3, GOLGA6B, RTEL1, MIA2, SPRR1B, COXFA4, ARHGAP11B, PRP4K, MST1, UBC, SFSWAP,
PGK1, KRT86, ITGAV, ADAT3, GTF2H2, ZCRB1, FANCI, ATM, BRPF1, NDUFAB1, TPRKB, GPX4, ACTR8, FAM25A, NAA25, UBA5, TMEM258, ELP2, CEP192, RAB1A, STN1, TRMT6, COG6, CROCC, NOL11,
SRP72, HSBP1, EAF1, ADAR, SOS1, CMC1, ARHGEF3, PRKAR1A, HYOU1, CTAG1B, BMPR1A, NCSTN, NUP35, RIC1, MET, PTAR1, VCX2, ARPC3, TBC1D5, MAPKAP1, KATNB1, FECH, SLC25A5, TSEN54, BUD13,
SART1, EIF1AY, VPS16, GFER, RSPH10B2, LEMD2, GNA13, WDR24, TADA2A, XRN1, BORA, AMY1B, USP8, NHERF4, PARL, SKA3, PNKP, BTF3, CPD, ZNHIT3, WDR46, PRDM10, MALL, DPAGT1, WNK1,
TRAIP, SCARF1, DMRTC1, KLRC2, ZNF98, H2BC17, UNC50, AQP7, FANCM, POT1, SHOC2, METAP2, MBTPS2, ARL1, ERCC6-PGBD3, CTU1, TUBA3D, IFNA1, NELFA, ACVR1, OIP5, DHPS, SOX9, ACTB, WWTR1,
ARHGEF5, ADH5, CMTR1, BNIP3, THG1L, RPN2, UFM1, PIK3CA, ZC3H13, GPI, ALG8, TRAPPC13, PFDN5, PGAM1, KRTAP5-7, ACTR1A, POM121, IGLON5, CD86, KRTAP10-9, ANKRD65, KAT6A, SVBP, ZNF730, RGPD1
